Organism: Drosophila melanogaster
Source: Alliance of Genome Resources curated wild-type expression

Genes expressed here (2):
- VGlut (Vesicular glutamate transporter): (adult stage, in situ reporter) PMID:24782245
- fru (fruitless): (adult stage, in situ reporter) PMID:24782245

Structure: medulla directional M6 local neuron
Local neuron that is restricted to layer 6 of the medulla. Its soma is in the medial or dorsal regions of the lateral cell body rind. In contrast to non-directional M6 local neurons, dendrites and axon terminals are segregated. Putative dendrites are found in the anterior region of the M6 layer and axons at the posterior one. Individual neurons vary greatly on how many columns they cover, with a range between 65 and 157. This neuron type includes glutamatergic neurons, among other neurotransmitters.
Identifier: FBbt:00111066
Synonyms: directional M6-LN
Parent terms: is a local neuron; is a medulla intrinsic neuron; is a adult glutamatergic neuron
